Organism: Danio rerio
Source: FishEnrichr library Anatomy GeneRIF Predicted zscore
Set type: genes predicted for the term from their co-expression with genes already linked to it

Genes (59):
- akap12b (A-kinase anchoring protein 12b)
- alcamb (activated leukocyte cell adhesion molecule b)
- apela (apelin receptor early endogenous ligand)
- bmp2b (bone morphogenetic protein 2b)
- ccnd1 (cyclin D1)
- cdx4 (caudal type homeobox 4)
- crabp2b (cellular retinoic acid binding protein 2, b)
- ctcf (CCCTC-binding factor (zinc finger protein))
- cyp26a1 (cytochrome P450 family 26 subfamily A member 1)
- ddx27 (DEAD-box helicase 27)
- ddx39ab (DExD-box helicase 39Ab)
- dld (deltaD)
- dvl2 (dishevelled segment polarity protein 2)
- etv4 (ETS variant transcription factor 4)
- etv5b (ETS variant transcription factor 5b)
- eve1 (even-skipped-like1)
- fbl (fibrillarin rRNA 2'-O-methyltransferase)
- fgf3 (fibroblast growth factor 3)
- foxa3 (forkhead box A3)
- foxi1 (forkhead box i1)
- fzd7b (frizzled class receptor 7b)
- gbx1 (gastrulation brain homeobox 1)
- gpc4 (glypican 4)
- gsc (goosecoid)
- hdac1 (histone deacetylase 1)
- her1 (hairy-related 1)
- her7 (hairy and enhancer of split related-7)
- hes3 (hes family bHLH transcription factor 3)
- irx7 (iroquois homeobox 7)
- metap2b (methionyl aminopeptidase 2b)
- msgn1 (mesogenin 1)
- mych (myelocytomatosis oncogene homolog)
- nom1 (nucleolar protein with MIF4G domain 1)
- noto (notochord homeobox)
- pou5f3 (POU domain, class 5, transcription factor 3)
- rac1a (Rac family small GTPase 1a)
- rbmx (RNA binding motif protein X-linked)
- sae1 (SUMO1 activating enzyme subunit 1)
- sall4 (spalt-like transcription factor 4)
- sfrp1a (secreted frizzled-related protein 1a)
- smarca4a (SWI/SNF related BAF chromatin remodeling complex subunit ATPase 4a)
- smo (smoothened, frizzled class receptor)
- snai1a (snail family zinc finger 1a)
- snw1 (SNW domain containing 1)
- sox11b (SRY-box transcription factor 11b)
- sox3 (SRY-box transcription factor 3)
- sox32 (SRY-box transcription factor 32)
- stm (starmaker)
- tbx16 (T-box transcription factor 16)
- tbxta (T-box transcription factor Ta)
- tdgf1 (teratocarcinoma-derived growth factor 1)
- tp53 (tumor protein p53)
- vangl2 (VANGL planar cell polarity protein 2)
- vgll4l (vestigial like 4 like)
- vox (ventral homeobox)
- vrtn (vertebrae development associated)
- wnt5b (wingless-type MMTV integration site family, member 5b)
- wnt8-2 (protein Wnt-8a ORF2)
- yap1 (Yes1 associated transcriptional regulator)

Set: posterior kidney
